Relations of Homo sapiens NANOS1 in MSigDB transcription factor motif sets, through Pathway Commons

NANOS1 has its expression controlled by FOXO4; MAFG; NF1; NFE2L1; PBX1; POU1F1; POU3F2; REPIN1; SOX5; SP1; SRY; TBP; TCF12; TFAP4.